Organism: Homo sapiens
Source: Rat Genome Database disease ontology annotations
Evidence codes: IAGP association of genotype and phenotype

Genes annotated directly (51):
- TUBA1B (tubulin alpha 1b): IAGP from ClinVar PMID:25741868
- TRRAP (transformation/transcription domain associated protein): IAGP from ClinVar PMID:28492532
- GPC4 (glypican 4): IAGP from ClinVar PMID:31292255
- AGO2 (argonaute RISC catalytic component 2): IAGP from ClinVar PMID:25741868
- OGT (O-linked N-acetylglucosamine (GlcNAc) transferase): IAGP from ClinVar PMID:25741868
- NBAS (NBAS subunit of NRZ tethering complex): IAGP from ClinVar PMID:25741868
- CTNNA1 (catenin alpha 1): IAGP from ClinVar PMID:31292255
- TFAP2B (transcription factor AP-2 beta): IAGP from ClinVar PMID:31292255
- SOX11 (SRY-box transcription factor 11): IAGP from ClinVar PMID:25741868
- SCN2A (sodium voltage-gated channel alpha subunit 2): IAGP from ClinVar PMID:12620097
- SMAD6 (SMAD family member 6): IAGP from ClinVar PMID:25741868
- COL9A3 (collagen type IX alpha 3 chain): IAGP from ClinVar PMID:28492532
- TLK2 (tousled like kinase 2): IAGP from ClinVar PMID:25741868
- DMD (dystrophin): IAGP from ClinVar PMID:10909857
- KRAS (KRas proto-oncogene, GTPase): IAGP from ClinVar PMID:16474405
- ALPL (alkaline phosphatase, biomineralization associated): IAGP from ClinVar PMID:25741868
- GLI2 (GLI family zinc finger 2): IAGP from ClinVar PMID:31292255
- ANKRD11 (ankyrin repeat domain 11): IAGP from ClinVar PMID:21782149
- NFIX (nuclear factor I X): IAGP from ClinVar PMID:25741868
- EP300 (EP300 lysine acetyltransferase): IAGP from ClinVar PMID:25741868
- FGFR3 (fibroblast growth factor receptor 3): IAGP from ClinVar PMID:10053006; IAGP from ClinVar PMID:15863034
- CNPY2 (canopy FGF signaling regulator 2): IAGP from ClinVar PMID:25741868
- SALL1 (spalt like transcription factor 1): IAGP from ClinVar PMID:25741868
- FGFR2 (fibroblast growth factor receptor 2): IAGP from ClinVar; IAGP from ClinVar PMID:10067911; IAGP from ClinVar PMID:10394936; 8 more
- KAT6A (lysine acetyltransferase 6A): IAGP from ClinVar PMID:25741868
- MAN2B1 (mannosidase alpha class 2B member 1): IAGP from ClinVar PMID:25741868
- HAPLN2 (hyaluronan and proteoglycan link protein 2): IAGP from ClinVar PMID:25741868
- MEGF8 (multiple EGF like domains 8): IAGP from ClinVar PMID:23063620
- SKI (SKI proto-oncogene): IAGP from ClinVar; IAGP from ClinVar PMID:23023332
- TBCK (TBC1 domain containing kinase): IAGP from ClinVar PMID:25741868
- CDK13 (cyclin dependent kinase 13): IAGP from ClinVar PMID:25741868
- ACTB (actin beta): IAGP from ClinVar PMID:25741868
- DCHS1 (dachsous cadherin-related 1): IAGP from ClinVar PMID:25741868
- TRIT1 (tRNA isopentenyltransferase 1): IAGP from ClinVar PMID:25741868
- MMACHC (metabolism of cobalamin associated C): IAGP from ClinVar PMID:16311595
- TWIST1 (twist family bHLH transcription factor 1): IAGP from ClinVar PMID:10649491; IAGP from ClinVar PMID:11754069; IAGP from ClinVar PMID:18391498
- FGFR1 (fibroblast growth factor receptor 1): IAGP from ClinVar; IAGP from ClinVar PMID:15605412; IAGP from ClinVar PMID:17154279; 3 more
- GLI3 (GLI family zinc finger 3): IAGP from ClinVar PMID:21326280
- CDKL5 (cyclin dependent kinase like 5): IAGP from ClinVar PMID:18414213
- PRRX1 (paired related homeobox 1): IAGP from ClinVar PMID:21294718
- EFNB1 (ephrin B1): IAGP from ClinVar; IAGP from ClinVar PMID:15124102
- KIF1A (kinesin family member 1A): IAGP from ClinVar PMID:25741868
- PTCH1 (patched 1): IAGP from ClinVar PMID:25741868
- HUWE1 (HECT, UBA and WWE domain containing E3 ubiquitin protein ligase 1): IAGP from ClinVar PMID:25741868
- LEO1 (LEO1 component of Paf1/RNA polymerase II complex): IAGP from ClinVar PMID:25741868
- KANSL1 (KAT8 regulatory NSL complex subunit 1): IAGP from ClinVar PMID:22544363; IAGP from ClinVar PMID:28492532
- TRPM4 (transient receptor potential cation channel subfamily M member 4): IAGP from ClinVar PMID:21887725
- CHD4 (chromodomain helicase DNA binding protein 4): IAGP from ClinVar PMID:25741868
- MAGEL2 (MAGE family member L2): IAGP from ClinVar PMID:25473036
- AXIN2 (axin 2): IAGP from ClinVar PMID:25741868
- GRIN2B (glutamate ionotropic receptor NMDA type subunit 2B): IAGP from ClinVar PMID:25741868

Genes annotated directly: IAGP from ClinVar (13):
- NPR2 (natriuretic peptide receptor 2)
- PSMD12 (proteasome 26S subunit, non-ATPase 12)
- ZNF462 (zinc finger protein 462)
- NRXN1 (neurexin 1)
- PRMT7 (protein arginine methyltransferase 7)
- KMT2C (lysine methyltransferase 2C)
- TRPS1 (transcriptional repressor GATA binding 1)
- MED13L (mediator complex subunit 13L)
- CSF1R (colony stimulating factor 1 receptor)
- PPP2R5D (protein phosphatase 2 regulatory subunit B'delta)
- STAT3 (signal transducer and activator of transcription 3)
- ADGRV1 (adhesion G protein-coupled receptor V1)
- CPLANE1 (ciliogenesis and planar polarity effector complex subunit 1)

Disease: Craniosynostosis Syndrome, Autosomal Recessive
Identifier: DOID:9008216
Synonyms: Craniosynostosis Syndrome
Parent terms: is a craniosynostosis; is a Multiple Abnormalities
